# GO0042307 positive regulation of protein import into nucleus

Organism: Rattus norvegicus
Source: miEAA, miRWalk GO mature

microRNAs (1):
rno-miR-24-3p
